inflammatory and toxic neuropathy
Danio rerio, Alliance of Genome Resources disease annotations

A neuropathy that is caused by drug ingestion, drug or chemical abuse, or industrial chemical exposure from the workplace or the environment.

Identifier: DOID:2537
Parent terms: is a neuropathy
Child terms with annotated genes: alcoholic neuropathy (8); polyneuropathy due to drug (2)
Evidence codes: IEA electronic annotation

Associated genes (2):
- htr2aa (5-hydroxytryptamine receptor 2Aa): implicated via orthology, IEA based on Htr2a (Rno)
- htr2ab (5-hydroxytryptamine receptor 2Ab): implicated via orthology, IEA based on Htr2a (Rno)

Further genes annotated to more specific terms (10):
igf2b, igf1rb, igf1ra, ercc4, grm5b, ercc6, igf1, igf2a, nr3c1, grm5a
